Organism: Homo sapiens
Source: miEAA, miRWalk GO mature

microRNAs (24):
- hsa-miR-101-3p
- hsa-miR-1226-3p
- hsa-miR-128-3p
- hsa-miR-1303
- hsa-miR-141-3p
- hsa-miR-149-5p
- hsa-miR-155-5p
- hsa-miR-16-5p
- hsa-miR-186-5p
- hsa-miR-196a-5p
- hsa-miR-200a-3p
- hsa-miR-200b-3p
- hsa-miR-200c-3p
- hsa-miR-21-5p
- hsa-miR-22-3p
- hsa-miR-24-3p
- hsa-miR-26b-5p
- hsa-miR-30a-5p
- hsa-miR-429
- hsa-miR-548b-3p
- hsa-miR-7-5p
- hsa-miR-92a-3p
- hsa-miR-93-5p
- hsa-miR-96-5p

microRNA set: GO0008595 anterior posterior axis specification embryo
